# B cell, Blood

Organism: Mus musculus
Source: CellMarker 2.0
Tissue: Blood
Condition: normal

Marker genes (6):
- Derl3 (Der1-like domain family, member 3): experiment (PMID 32669715)
- Cd19 (CD19 antigen): experiment (PMID 25338846, 30860479); single-cell sequencing (PMID 28759029)
- Xbp1 (X-box binding protein 1): experiment (PMID 32669715)
- Cd79a (CD79A antigen (immunoglobulin-associated alpha)): experiment (PMID 33320841)
- Ly6d (lymphocyte antigen 6 family member D): single-cell sequencing (PMID 29217582)
- Cd79b (CD79B antigen): single-cell sequencing (PMID 29217582)

Cell Ontology: CL:0000236
Papers: Crude extract of Polygonum cuspidatum stimulates immune responses in normal mice by increasing the percentage of Mac-3-positive cells and enhancing macrophage phagocytic activity and natural killer cell cytotoxicity. Molecular medicine reports 2014 (PMID 25338846) | Simultaneous epitope and transcriptome measurement in single cells. Nature methods 2017 (PMID 28759029) | Spatial reconstruction of immune niches by combining photoactivatable reporters and scRNA-seq. Science (New York, N.Y.) 2017 (PMID 29217582) | Single cell RNA-seq identifies the origins of heterogeneity in efficient cell transdifferentiation and reprogramming. eLife 2019 (PMID 30860479) | Ageing hallmarks exhibit organ-specific temporal signatures. Nature 2020 (PMID 32669715) | A road map from single-cell transcriptome to patient classification for the immune response to trauma. JCI insight 2020 (PMID 33320841)
